Organism: Macaca mulatta
Source: Gene Ontology annotations
Aspect: cellular component
Evidence codes: IBA biological aspect of ancestor; IEA electronic annotation

Genes annotated directly (5):
- AFF1: part of, IBA; IEA
- AFF3: part of, IBA
- AFF4: part of, IBA
- EAF1 (ELL associated factor 1): part of, IEA
- EAF2 (ELL associated factor 2): part of, IEA

Shown not to apply (1):
- AFF2: part of, IBA

GO term: super elongation complex
A transcription elongation factor complex that increases the overall rate of RNA polymerase II transcription elongation by suppressing transient polymerase pausing. At minimum, the complex contains a transcription factor of the ELL family, an EAF protein, and an AFF family protein or distant relative and most likely also P-TEFb and AF9 or ENL. The complex is conserved from yeast to humans. In Schizosaccharomyces pombe it contains Ell1, Eaf1, and Ebp1, but it is absent from S. cerevisiae.
Identifier: GO:0032783
Parent terms: is a transcription elongation factor complex
